# sulfate

Organism: Homo sapiens
Source: Harmonizome dataset GeneRIF Biological Term Annotations
Set type: biological term
Association: gene-biological term associations from literature-supported statements describing functions of genes
Measurement: association by literature curation

A sulfur oxoanion obtained by deprotonation of both OH groups of sulfuric acid. (Chemical Entities of Biological Interest Ontology, CHEBI_16189)

Genes (224):
ABCC1, ABCC4, ABCG2, ACAN, ACTN1, ACYP2, ADAM12, ADAM17, ADAMTS5, ADGRE2, ADGRE5, AGER, AGRN, AMBP, ANXA6, APOA5, APOE, APOO, APP, ARTN, B3GNT7, B4GALT5, BDNF, BGN, BMP4,
CCL2, CCN2, CD44, CDKN1B, CFH, CFP, CHGA, CHPF, CHST1, CHST10, CHST11, CHST12, CHST14, CHST4, CHST5, CHST6, CHSY1, CLEC3A, COL18A1, CP, CSGALNACT1, CSGALNACT2, CSNK2A1, CSPG4, CTNNB1,
CTSK, CXCL12, CXCL14, CXCL8, CYBA, CYP11A1, DAG1, DCN, DMBT1, DMP1, DSE, EFEMP1, EFEMP2, EGFR, ELN, ENPP2, EPO, ERBB4, EVA1C, EXT1, EXT2, EXT3, F10, FBLN5, FBN1,
FBN2, FGF18, FGF19, FGF2, FGF23, FGF7, FGFR1, FGFRL1, FLG, GALNS, GATA6, GDNF, GFRA1, GNA11, GPC1, GPC3, GYPA, HAMP, HAS2, HMGB1, HMOX1, HPSE, HRG, HS3ST1, HS3ST3B1,
HS3ST5, HS6ST2, HSPG2, HYAL4, ICAM1, IFNG, IL2, IL4, IRF1, ITGA5, ITGA6, ITGAM, ITGB1, ITGB2, KCNH2, KL, KLB, KNG1, LACRT, LAMA3, LEP, LGALS3, LIPC, LIPG, LMNA,
LTBP1, LTBP2, LUM, MAPK1, MAPK14, MAPK3, MDK, MIR633, MMP2, MMP7, MMP9, MSMB, MTHFR, MUC1, NCR1, NCR3, NDST1, NFE2L2, NFKB1, NOS2, NOX1, NRP1, OPRK1, PCOLCE, PCSK6,
PDGFB, PDGFRA, PECAM1, PF4, PF4V1, PIK3CA, PIK3CG, PLA2G2A, PON1, PPARA, PPARG, PPIB, PTEN, PTK2, PTN, PTPRS, RALA, RAPGEF3, RNASE3, RORA, RPSA, SAA1, SDC1, SDC2, SDC3,
SDC4, SELE, SELL, SELP, SEMA3A, SERPINF1, SFTPB, SFTPD, SIGLEC5, SIGLEC7, SIGLEC8, SIGLEC9, SLC13A1, SLC13A4, SLC22A6, SLC22A8, SLC26A2, SLC26A3, SLC26A5, SLC35D2, SLC4A1, SLCO1B1, SLCO2B1, SMC3, SNCA,
SNCB, SOX9, SRPX2, STAR, SULF1, SULF2, SULT1A1, SULT1E1, SULT2A1, SULT2B1, TGFB1, THBS1, TNF, TNFAIP6, TNFRSF11B, TNFSF13, TP53, TRPM3, UGT2B15, UST, VCAN, VEGFA, VIM, XRCC1
